Structure: hermaphrodite gonad
Species: Caenorhabditis elegans
Database: Alliance of Genome Resources curated wild-type expression
Description: organ in hermaphrodite animal that produces both ova and sperm.
Identifier: WBbt:0005178
Parent terms: is a gonad; is a hermaphrodite-specific anatomical entity
Child terms with annotated genes: spermatheca (605); anterior gonad arm (232); posterior gonad arm (209); spermathecal-uterine junction (62); uterus (363); developing hermaphrodite gonad (18); hermaphrodite somatic gonadal cell (562)
Further genes annotated only to more specific terms: 1004

Genes expressed here (53):
- abcf-3 (ABC transporter domain-containing protein): (Nematoda Life Stage, RNA in situ) PMID:25101958
- apn-1 (Apurinic-apyrimidinic endonuclease): (Nematoda Life Stage, RNA in situ) PMID:25772110
- chup-1 (Cholesterol uptake protein 1): (Nematoda Life Stage, in situ reporter) PMID:15533247
- eel-1 (HECT-type E3 ubiquitin transferase): (Nematoda Life Stage, RNA in situ) PMID:17537795
- exo-3 (DNA-(apurinic or apyrimidinic site) endonuclease;exodeoxyribonuclease III): (Nematoda Life Stage, RNA in situ) PMID:25772110
- gcn-1 (TOG domain-containing protein): (Nematoda Life Stage, RNA in situ) PMID:25101958
- ham-1 (Stork-head box protein ham-1): (adult Ce, in situ reporter) PMID:22901814
- hgrs-1 (Hepatocyte growth factor-regulated tyrosine kinase substrate): (Nematoda Life Stage, immunohistochemistry) PMID:15998324
- msp-10 (Major sperm protein 10/36/56/76): (Nematoda Life Stage, immunohistochemistry) PMID:15975936
- msp-113 (Major sperm protein 19/31/40/45/50/51/53/59/61/65/81/113/142): (Nematoda Life Stage, immunohistochemistry) PMID:15975936
- msp-142 (Major sperm protein 19/31/40/45/50/51/53/59/61/65/81/113/142): (Nematoda Life Stage, immunohistochemistry) PMID:15975936
- msp-152 (Major sperm protein 152): (Nematoda Life Stage, immunohistochemistry) PMID:15975936
- msp-19 (Major sperm protein 19/31/40/45/50/51/53/59/61/65/81/113/142): (Nematoda Life Stage, immunohistochemistry) PMID:15975936
- msp-29: (Nematoda Life Stage, immunohistochemistry) PMID:15975936
- msp-3 (Major sperm protein 3): (Nematoda Life Stage, immunohistochemistry) PMID:15975936
- msp-31 (Major sperm protein 19/31/40/45/50/51/53/59/61/65/81/113/142): (Nematoda Life Stage, immunohistochemistry) PMID:15975936
- msp-32 (Major sperm protein 32): (Nematoda Life Stage, immunohistochemistry) PMID:15975936
- msp-33 (Major sperm protein 33): (Nematoda Life Stage, immunohistochemistry) PMID:15975936
- msp-36 (Major sperm protein 10/36/56/76): (Nematoda Life Stage, immunohistochemistry) PMID:15975936
- msp-37 (pseudo): (Nematoda Life Stage, immunohistochemistry) PMID:15975936
- msp-38 (Major sperm protein 38): (Nematoda Life Stage, immunohistochemistry) PMID:15975936
- msp-40 (Major sperm protein 19/31/40/45/50/51/53/59/61/65/81/113/142): (Nematoda Life Stage, immunohistochemistry) PMID:15975936
- msp-41: (Nematoda Life Stage, immunohistochemistry) PMID:15975936
- msp-42 (pseudo): (Nematoda Life Stage, immunohistochemistry) PMID:15975936
- msp-45 (Major sperm protein 19/31/40/45/50/51/53/59/61/65/81/113/142): (Nematoda Life Stage, immunohistochemistry) PMID:15975936
- msp-46: (Nematoda Life Stage, immunohistochemistry) PMID:15975936
- msp-47: (Nematoda Life Stage, immunohistochemistry) PMID:15975936
- msp-49 (Major sperm protein 49): (Nematoda Life Stage, immunohistochemistry) PMID:15975936
- msp-50 (Major sperm protein 19/31/40/45/50/51/53/59/61/65/81/113/142): (Nematoda Life Stage, immunohistochemistry) PMID:15975936
- msp-51 (Major sperm protein 19/31/40/45/50/51/53/59/61/65/81/113/142): (Nematoda Life Stage, immunohistochemistry) PMID:15975936
- msp-52 (pseudo): (Nematoda Life Stage, immunohistochemistry) PMID:15975936
- msp-53 (Major sperm protein 19/31/40/45/50/51/53/59/61/65/81/113/142): (Nematoda Life Stage, immunohistochemistry) PMID:15975936
- msp-54: (Nematoda Life Stage, immunohistochemistry) PMID:15975936
- msp-55 (Major sperm protein 55/57): (Nematoda Life Stage, immunohistochemistry) PMID:15975936
- msp-56 (Major sperm protein 10/36/56/76): (Nematoda Life Stage, immunohistochemistry) PMID:15975936
- msp-57 (Major sperm protein 55/57): (Nematoda Life Stage, immunohistochemistry) PMID:15975936
- msp-58 (MSP domain-containing protein): (Nematoda Life Stage, immunohistochemistry) PMID:15975936
- msp-59 (Major sperm protein 19/31/40/45/50/51/53/59/61/65/81/113/142): (Nematoda Life Stage, immunohistochemistry) PMID:15975936
- msp-60: (Nematoda Life Stage, immunohistochemistry) PMID:15975936
- msp-63 (Major sperm protein 63): (Nematoda Life Stage, immunohistochemistry) PMID:15975936
- msp-64 (Major sperm protein 19/31/40/45/50/51/53/59/61/65/81/113/142): (Nematoda Life Stage, immunohistochemistry) PMID:15975936
- msp-65 (Major sperm protein 19/31/40/45/50/51/53/59/61/65/81/113/142): (Nematoda Life Stage, immunohistochemistry) PMID:15975936
- msp-71 (pseudo): (Nematoda Life Stage, immunohistochemistry) PMID:15975936
- msp-72: (Nematoda Life Stage, immunohistochemistry) PMID:15975936
- msp-74 (MSP domain-containing protein): (Nematoda Life Stage, immunohistochemistry) PMID:15975936
- msp-76 (Major sperm protein 10/36/56/76): (Nematoda Life Stage, immunohistochemistry) PMID:15975936
- msp-77 (Major sperm protein 77/79): (Nematoda Life Stage, immunohistochemistry) PMID:15975936
- msp-78 (Major sperm protein 78): (Nematoda Life Stage, immunohistochemistry) PMID:15975936
- msp-79 (Major sperm protein 77/79): (Nematoda Life Stage, immunohistochemistry) PMID:15975936
- msp-81 (Major Sperm Protein): (Nematoda Life Stage, immunohistochemistry) PMID:15975936
- oef-1 (C2H2-type domain-containing protein): (postembryonic Ce, in situ reporter) PMID:22901814
- pax-3 (Paired box protein 3 homolog): (L2 larva Ce, in situ reporter) PMID:22901814
- ser-3 (G-protein coupled receptors family 1 profile domain-containing protein): (Nematoda Life Stage, in situ reporter) PMID:17021164
